microRNA set: negative regulation of lipid storage
Species: Homo sapiens
Database: miEAA, miRPathDB GO Biological process mature

microRNAs (4):
- hsa-miR-130a-3p
- hsa-miR-27a-5p
- hsa-miR-124-3p
- hsa-miR-19a-3p
